triglyceride metabolic process
Saccharomyces cerevisiae S288C, Gene Ontology annotations

The chemical reactions and pathways involving triglyceride, any triester of glycerol. The three fatty acid residues may all be the same or differ in any permutation. Triglycerides are important components of plant oils, animal fats and animal plasma lipoproteins.

Identifier: GO:0006641
Synonyms: triacylglycerol metabolic process; triacylglycerol metabolism; triglyceride metabolism
Parent terms: is a acylglycerol metabolic process
Child terms with annotated genes: triglyceride mobilization (2); triglyceride biosynthetic process (9); triglyceride catabolic process (7)
Aspect: biological process
Evidence codes: IBA biological aspect of ancestor; IEA electronic annotation; IGI genetic interaction; IMP mutant phenotype

Genes annotated directly (7):
- GUT1 (glycerol kinase): involved in, IBA
- MGL2 (putative carboxylic ester hydrolase): involved in, IGI with YJU3 PMID:26991558
- SAH1 (adenosylhomocysteinase): involved in, IMP PMID:18591246
- TGL3 (bifunctional triglyceride lipase/lysophosphatidylethanolamine acyltransferase): involved in, IEA
- TGL4 (triacylglycerol lipase): involved in, IEA
- TGL5 (triacylglycerol lipase): involved in, IEA
- YJU3 (acylglycerol lipase): involved in, IMP PMID:20554061

Further genes annotated to more specific terms (13):
- AYR1 (acylglycerone-phosphate reductase)
- DGA1 (diacylglycerol O-acyltransferase)
- DGK1 (diacylglycerol kinase)
- DPP1 (bifunctional diacylglycerol diphosphate phosphatase/phosphatidate phosphatase)
- GPT2 (bifunctional glycerol-3-phosphate/glycerone-phosphate O-acyltransferase GPT2)
- LPP1 (phosphatidate phosphatase LPP1)
- LPX1 (triglyceride lipase)
- LRO1 (phospholipid:diacylglycerol acyltransferase)
- PAH1 (phosphatidate phosphatase PAH1)
- SCT1 (bifunctional glycerol-3-phosphate/glycerone-phosphate O-acyltransferase SCT1)
- SLC1 (1-acylglycerol-3-phosphate O-acyltransferase SLC1)
- TGL2 (triglyceride lipase)
- YPR147C (bifunctional triacylglycerol lipase/ester hydrolase)
